regulation of cardiac muscle hypertrophy in response to stress
Sus scrofa, Gene Ontology annotations

Any process that modulates the frequency, rate or extent of cardiac muscle hypertrophy in response to stress.

Identifier: GO:1903242
Parent terms: is a regulation of cardiac muscle hypertrophy; is a regulation of cardiac muscle adaptation; is a regulation of response to stress
Regulates: regulates cardiac muscle hypertrophy in response to stress
Child terms with annotated genes: negative regulation of cardiac muscle hypertrophy in response to stress (2); positive regulation of cardiac muscle hypertrophy in response to stress (1)
Aspect: biological process
Evidence codes: IEA electronic annotation

Genes annotated directly (1):
- BMP10 (bone morphogenetic protein 10): involved in, IEA

Further genes annotated to more specific terms (3):
TRPC3, ATP2B4, LMNA
